Fibroblast, Lung, Breast Cancer lung metastasis
Mus musculus, CellMarker 2.0

Cell Ontology: CL:0000057
Papers: Evolution of fibroblasts in the lung metastatic microenvironment is driven by stage-specific transcriptional plasticity. eLife 2021 (PMID 34169837)
Tissue: Lung
Condition: Breast Cancer lung metastasis

Marker genes (2):
- FSP-1: experiment (PMID 34169837)
- αSMA: experiment (PMID 34169837)
